Organism: Arabidopsis thaliana
Source: Gene Ontology annotations
Aspect: biological process
Evidence codes: IBA biological aspect of ancestor; IDA direct assay; IEA electronic annotation

Genes annotated directly (3):
- ATERDJ3B (DNAJ heat shock family protein): involved in, IBA
- ERO1: acts upstream of or within, IDA PMID:31138621 | involved in, IEA; IBA
- ERO2: acts upstream of or within, IDA PMID:31138621 | involved in, IEA; IBA

GO term: protein folding in endoplasmic reticulum
A protein folding process that takes place in the endoplasmic reticulum (ER). Secreted, plasma membrane and organelle proteins are folded in the ER, assisted by chaperones and foldases (protein disulphide isomerases), and additional factors required for optimal folding (ATP, Ca2+ and an oxidizing environment to allow disulfide bond formation).
Identifier: GO:0034975
Synonyms: oxidative protein folding; protein folding in ER
Parent terms: is a protein folding
